Organism: Homo sapiens
Source: Probes & Drugs

Targets (5):
- MMP12 (matrix metallopeptidase 12): biochemical pActivity 8.96
- MMP3 (matrix metallopeptidase 3): biochemical pActivity 7.74
- MMP1 (matrix metallopeptidase 1): biochemical pActivity 7.62
- MMP7 (matrix metallopeptidase 7): biochemical pActivity 7.52
- MMP9 (matrix metallopeptidase 9): biochemical pActivity 8.57

Compound: MMP Inhibitor II
